# Dnmt3b (DNA methyltransferase 3B)

Organism: Mus musculus
Source: ChIP-Atlas target genes
Method: ChIP-seq peaks within 1 kb of the transcription start site, averaged over public experiments; at most 1,000 genes are listed

Genes ranked by mean peak score (1000):
Oasl1, Sfi1, Sspn, Eef1a1, Erdr1x, Asmt, Or13d1, Dux, Dynlt2a2, Dynlt2a3, Tcte3, Ermardl1, Gm51573, Ermardl2, Rps29, Tmem267, Zfp268, Kansl1, Ep300, Hjurp, A730008H23Rik, Zfp978, Kmt5b, Ddx6, Zfp991,
Pcbp1, Zfp112, Ints12, Gstcd, H4f16, Epc1, Ube2g1, Ppp1cb, Ppm1a, Hspa5, Psip1, Rad23b, Ubb, Fubp1, Dnajb4, Morf4l1, Slc25a3, Klf7, Ccnl1, Csde1, Hnrnpd, Gm2237, Zfp638, Klhl24, Ccnt2,
Hnrnpm, Rif1, Rbm39, Pum2, Zc3h6, Ermard, Smndc1, Srsf5, Ubr5, Srsf2, Mfsd11, Gpbp1, Rbm14, Gm21992, Rbm33, Eif4b, Dars1, Tcerg1, Sumo1, Ptges3, Nfyc, Rheb, Tra2a, Pprc1, Gm3739,
Zfp984, Tia1, Spata31e2, Ifrd1, Zfp600, Zfp367, Pnisr, Pafah1b1, Kmt2c, Crebzf, Tlk1, L1td1, Rad21, Asxl1, Zfp143, Rab7, Septin2, Hdlbp, Vps35, Orc6, Actr3, Taf9, Rad17, Ak6, Nucks1,
Btf3, Cspp1, Cops5, Rmi1, Hnrnpk, Potefam3b, Bclaf1, Supt16, Srsf6, Slc35e2, Myl12a, Hspa9, Uri1, Tra2b, Rab5a, Wtap, Ythdf3, Fus, Atxn2l, Clk1, U2af1, Taok1, Slc10a7, Rbmxl1, Srsf11,
Rbl1, Ino80, Immt, Ppp2ca, Ppp4r3b, Cnbp, Tomm70a, Srsf7, Usp22, Rpl21, Canx, Ankrd10, Rbbp6, Rap1b, Cipc, Cdv3, B230219D22Rik, Sinhcaf, Prrc2c, Dnaja1, Hnrnpr, Matr3, Dhx9, Naca, Chmp3,
Zfp335, Trim24, Hsd17b12, Chtop, Raf1, Tmem131, Tpp2, Herc4, Vapa, Tbl1xr1, Nup153, Zfp91, Ywhah, Lpxn, Btbd9, Asxl2, Rex2, Ran, Epc2, Zranb2, Pnrc1, Pura, Sox2, Rnf139, Hemk2,
Rpl27a, Pou2f1, Hspa4, Utp18, Mbtd1, Caprin1, Rbm26, Gid8, Dido1, Tnrc6a, Papola, Kpna2, Rab6a, Nasp, Fbxl3, Eif4e2, Zmym4, 2610042L04Rik, Zbtb44, Pcnp, Nup62, Il4i1b, Drg1, Atf5, Rrs1,
Rhbdd3, Ewsr1, Ociad1, Wapl, Lsm14a, Enah, Wbp11, Lrrc58, BC049715, Eprs1, Psmd11, Nop58, Gm3696, Dek, Lrrc40, Hnrnpa2b1, Eif2s2, Cbx3, Slc39a10, Serbp1, Kpna1, Gmnn, Phf10, Nelfa, Ywhaz,
St6galnac1, Sp3, Mob4, Lsm2, Sdhaf2, Iws1, Cpsf7, Zfp869, Terf1, Srrm1, Kras, Larp4b, Ywhae, Csnk2a1, Smarcad1, Rrn3, Zzz3, Morc2a, Ywhaq, Akirin2, Atp6v0c, Peli1, Slc72a1, Etf1, Dazap2,
Bend3, Zfp384, Sp4, Cops3, Vps54, Dcaf1, H3c3, H2bc3, Cdc5l, Trap1, Rnf4, Eif5a, Ccdc107, Rps19, Kmt2e, Faf2, Polr2m, Jarid2, Ctnna1, Ipo7, Rab30, Cltc, Arf1, Fbxo28, Ubxn2a,
Taf1d, Luc7l2, Cyp51, Bkgd, Btf3l4, Zfp281, Ranbp2, Flcn, Wdr82, Smg7, Rpl23, Hnrnph1, Fbxo30, Fbrsl1, Cnot6, Fut8, Pcna, Hnrnpul1, Hmgb2, Csnk1a1, Zbtb2, Tgfbrap1, Hic2, Cox7c, AI597479,
Ythdf1, Pfdn4, Tomm20, Syncrip, Dnajb12, Zfp1, Nucleolin, Hnrnpf, Fmc1, Drc8, Chd7, Nacc1, Clk4, BC049762, Arih1, Npepps, Hnrnpa3, Eef1e1, Trip12, Tex10, Fbxo36, Zfp729a, Wdr43, Ube2d2a, Eif4g2,
Rnf2, Fam76b, Cep57, Azin1, Urgcp, Reep3, Mme, Hmgn2, Tcp1, Sugct, Smarca5, Pwwp2a, Mrpl18, Mplkip, Fkbp3, Fam53c, Tpt1, Topbp1, Stam, Rtn3, Rab1a, Hnrnpdl, Enoph1, Hnrnpc, Vps37a,
Cnot7, Naa15, Luc7l, Gm3752, Brpf3, Tab2, Tm9sf4, Usp53, Tead1, Mthfd1l, Xpo6, Suz12, Polg2, Cyb5r1, Cct2, Sf3b1, Rtn4, Psma3, Nsmce4a, Kdm5c, Dnajc13, Dhps, Tax1bp1, Mat2a, H3c13,
H2bc18, Ythdf2, Rps16, Pskh1, Cox20, Potefam3e, Usp24, Lactb2, Kat5, Resf1, Trmt10a, Mttp, Ankrd11, Hmgcr, Rpl13, Brpf1, Zfp871, Hells, Etv6, U2surp, Slc18a1, Rmnd5a, Atp6v1b2, Son, Gart,
Zfp507, Vdac2, Prdm10, Pcm1, Ercc6l2, Cdk12, Stam2, Snrpb, Sec61g, Hbp1, Elk4, Ube2d3, Kif5b, Birc2, Zbtb21, Itgb1, Hexim2, Hat1, Zfp518a, Wdr77, Tasor, Ptp4a1, Ppp4r3a, Myl4, Crk,
Cdc27, Atp5pb, Klf11, Psme3, Polr1f, Rpe, Gtf3c6, Vegfc, Letm2, Kcmf1, Dram2, Cept1, Zfp622, Zfp292, Naa50, Hspe1, Hspd1, Dap3, Atp6v1a, Adss, Ppp2r2d, Mapk1ip1, Arcn1, Rpl5, Rnf168,
Nipsnap2, Naa16, Lin9, Arglu1, Trim41, Tpm3, Msh6, Marchf7, Mapkapk5, Eif4h, Sec62, Trp53inp1, Sfpq, Lyrm1, Ei24, Dcun1d3, Cdc42, Atg16l1, Schip1, Rbpms, Oser1, Snx5, Rnf7, Raly, Ppp3cb,
Parp2, Nup54, Ndel1, Mgme1, Med13, Kdm3b, Hdac2, Eif3a, Dstn, Utp4, Ube2z, Sdf4, Pdlim5, Gm3636, Derpc, Chtf8, B3galt6, Wdr1, Ttc14, Anapc11, Alyref, Snrpd1, Rpl34-ps1, Rpl34, Xpo7,
Slirp, Setdb1, Rnf111, Nrp, Maml1, D030056L22Rik, Alkbh1, Wbp4, Slc25a40, Septin7, Pcif1, Pabpc1, Irf2bpl, Galk2, Elf1, Dbf4, Cops2, Tent2, Rsl1d1, Rab11b, H3c15, H3c14, Actg1, Mtf2, Khsrp,
H3f3b, Fam162a, Mix23, Thoc1, Slc25a32, Mrps35, Dcaf13, Trappc2b, Xpo1, Smyd5, Pus10, Magi1, Eif4e, Capzb, Tpd52, Maea, Eif5, Arf6, Ankrd28, Anapc10, Abce1, Strap, Stk38, Ss18, Mettl25,
Kdm2a, Ccdc59, Setd5, Ufc1, Srsf1, Psph, Mynn, Cct6a, Zfp706, Zc3h15, Ptpa, Fxr2, Crat, Adk, Tmco1, Fxr1, Cct4, Ythdc1, Top1, Selenot, Rpl17, Purb, Ndc80, Hmgxb4, Frg2f1,
Foxj3, Cul3, Cpsf6, Tmed10, Afg2a, Nudt6, Med31, Cstf3, 4930563E22Rik, Yrdc, Trmt2a, Ranbp1, Mib1, Gpatch8, Fip1l1, Cdk17, 1700008O03Rik, 1110065P20Rik, Utp14b, Tsc22d1, Srsf4, Sipa1l1, Gatad2a, Ap1g1, Acsl3,
Paxip1, Ints7, Dtl, Dlg1, Cul1, Ppig, Pop7, Mllt10, Kif20a, Ist1, Ddx5, Cep95, Brd8, Tyw5, Mios, Maip1, Larp4, Ino80d, Dnah8, Atp2b1, Arfgef2, Zfp438, Wdr33, Stag1, Spin1,
Gjc1, Akap19, Rps20, Krtap2-22, Arhgap35, Rps6, Rfc4, Vps13b, Slbp, Ndufb4, Eaf2, Abl2, Zfp936, Zfp24, Tmem165, Strn3, Dnm1l, Ap4s1, Adnp, Timm8a1, Rprd2, Plekhf2, Nufip2, Mtch2, Mrps28,
Eif3m, Arf4, Tmem11, Rcc1l, Qki, Ppp6r3, Phf14, BC005537, Nap1l1, Emsy, Dusp12, Dmxl1, Ube2k, Trim71, Smim14, Nedd4, Mtmr2, Ddx17, Csnk1d, Aspm, Aff4, Uqcrfs1, Tmpo, Srpk1, Myef2,
Gatad2b, Ccn2, Ubap2, Scaf8, Rpl19, Morc3, Nhlrc2, Knl1, H2bc21, H2ac21, H2ac20, Dhx15, Dclre1a, Cbfa2t2, Pkn2, H4c14, Gsk3b, Fam13b, Dnaja2, Btg3, Banp, Zfp866, Wdr4, Tmeff1, Tfg,
Rpl35a, Iqcg, Ints13, Fgfr1op2, E2f3, Ctcf, Atg101, Mfn2, Eif4a1, Smc4, Senp1, Rbmxl2, Pfkm, Khdc4, Ift80, Arhgap12, Srd5a3, Snrpe, Sf3a1, Pbrm1, Nrf1, Gas2, Ccdc157, Kdm5b, Eif3j2,
Eif3j1, Cct5, Capza2, Atpsckmt, Agpat5, Pbld2, Mcph1, Mafg, Hnrnph3, Eif3e, Zfp207, Ube2l3, Serf2, Tbc1d15, Stt3a, Smc3, Scaf11, Psmc6, Prdx1, Dnajc21, Smim19, Slc20a2, Rpl32, Psme4, Fnbp1l,
Zfp644, Siah1a, Rbm15, Plaa, Mphosph8, Mageb3, Glrx3, Ctdspl2, Atp1a1, Aars1, Zfr, Tyw3, Tssk6, Ndufa13, Gtpbp6, Ggnbp2, Foxp1, Cryz, Ube2q1, Ttc3, Snw1, Prkacb, Pigp, Eif4g1, Ctr9,
Baz1b, Atp1b3, Ankrd17, Zfp553, Yap1, Tuft1, Phip, Anp32b, Zfp868, Tfrc, Ate1, Rpn1, Rnf169, Psmd7, Nutf2, Map4k3, Kansl1l, H2bc12, H2ac12, H2-DMa, Faf1, Brd2, Arl5a, Adnp2, Txnl1,
Timeless, Rpf1, Pdik1l, Kdm1a, Eef1akmt2, Ddx39b, Cnot1, Ado, Ppm1b, Mbtps2, Ezh2, Cd164, Tet2, Slc16a1, Prpf38a, Orc1, Fignl1, Eif2s1, Cnn3, Cisd2, Ccny, Atp6v1d, Ube2r2, Rab22a, Med7,
Lrp6, Hbs1l, Gigyf2, G3bp2, Etaa1, Dyrk1a, Dock9, Zcchc7, Xpnpep3, St13, Rsbn1l, Rpn2, Pym1, Mroh8, Dzip3, Cip2a, Ccni, Ccdc88a, 2010109A12Rik, Zfp882, Rnf34, Kat7, Hps5, Gtf2h1, Atad1,
Snu13, Slc20a1, Rps13, Klf3, Ahctf1, Tm9sf3, Sephs1, Pigl, Ncor1, Nabp1, Mtbp, Mrpl13, Casd1, Atf4, Abl1, Zc3h4, Sec11a, Rpl29, Nsfl1c, Mcl1, Gnas, Dhx35, Cse1l, Cenpw, Ticrr,
Tial1, Prpf4b, Maz, Malsu1, Etnk1, Ankle2, Ark2n, Zfp532, Pip4k2b, Gtf2ird2, Ddx20, Tomt, Rpl15, Rpain, Rock1, Rev1, Relch, Ppp1r15b, Pign, Nmd3, Nkiras1, Mtln, Lamtor1, Fbxo22, Cwc22,
Ctdsp2, Cpeb3, Coro1c, Atf1, Zfp433, Vps4b, Trim39, Spg7, Smarcc1, Serinc1, Rps27l, Oga, Hacd1, Gm32687, Ergic2, Ccdc91, Zfp668, Zfp646, Tmem248, Psmc2, Pkp4, Gm3383, Celf1, Acin1, 1700123O20Rik,
Prelid3b, Keap1, Ireb2, Calm2, Smad2, Pigw, Myo19, Mmaa, Zfp981, Trmo, Tex14, Slc3a2, Rad51c, Map7, Cox5a, Cdk4, Btbd7, Uspl1, Upf3a, Scaf4, Rspry1, Psme3ip1, Kctd3, Hsp90ab1, Gspt1,
Gmeb2, Trim37, Pabpn1, Kmt2b, Gm21190, Abhd10, Ttc17, Smim10l1, Rpl22l1, Rad51, Paip2, Lrrc57, Haus2, Ddx39a, Acp6, Abraxas1, Tlk2, Rsf1, Pafah1b2, Gabpb2, Gabpa, Dusp11, Diaph1, Atp5pf, Adpgk,
Aamdc, Ints6, Ckap2, Ttc39b, Krtap9-1, Gls, Cdip1, Ndufb1, Mapk1, Il6st, Hnrnpl, Dse, Cpsf2, Zfp655, Lyset, Tdh, Rbm25, Nedd8, Moap1, Gmpr2, Coa6, Zbtb8os, Usp37, Rc3h1, Rbbp4
